Organism: Homo sapiens
Source: Probes & Drugs

Targets (43):
- ADRA1A (adrenoceptor alpha 1A): biochemical pActivity 4.98; cellular pActivity 4.82
- ADRA1D (adrenoceptor alpha 1D): cellular pActivity 5.58
- ADRA2A (adrenoceptor alpha 2A): biochemical pActivity 5.96; cellular pActivity 5.88
- ADRA2B (adrenoceptor alpha 2B): biochemical pActivity 5.66; cellular pActivity 6.32
- ADRA2C (adrenoceptor alpha 2C): biochemical pActivity 5.19
- CHRM1 (cholinergic receptor muscarinic 1): biochemical pActivity 5.88; cellular pActivity 6.26
- CHRM2 (cholinergic receptor muscarinic 2): biochemical pActivity 6.49; cellular pActivity 6.08
- CHRM3 (cholinergic receptor muscarinic 3): biochemical pActivity 6.88; cellular pActivity 6.0
- CHRM4 (cholinergic receptor muscarinic 4): biochemical pActivity 6.04; cellular pActivity 6.42
- CHRM5 (cholinergic receptor muscarinic 5): biochemical pActivity 7.01; cellular pActivity 6.5
- CNR1 (cannabinoid receptor 1): cellular pActivity 4.8
- CYP1A2 (cytochrome P450 family 1 subfamily A member 2): biochemical pActivity 4.5
- CYP2C19 (cytochrome P450 family 2 subfamily C member 19): biochemical pActivity 4.9
- CYP2D6 (cytochrome P450 family 2 subfamily D member 6 (gene/pseudogene)): biochemical pActivity 5.3
- CYP3A4 (cytochrome P450 family 3 subfamily A member 4): biochemical pActivity 5.8
- DRD1 (dopamine receptor D1): biochemical pActivity 6.52; cellular pActivity 6.21
- DRD2 (dopamine receptor D2): biochemical pActivity 5.76
- DRD3 (dopamine receptor D3): biochemical pActivity 5.83; cellular pActivity 5.94
- DRD5 (dopamine receptor D5): biochemical pActivity 5.58
- G6PD (glucose-6-phosphate dehydrogenase): biochemical pActivity 5.19
- GSR (glutathione-disulfide reductase): biochemical pActivity 5.51
- HRH1 (histamine receptor H1): antagonist; biochemical pActivity 8.6; cellular pActivity 9.4; drug target
- HRH2 (histamine receptor H2): cellular pActivity 5.38
- HRH4 (histamine receptor H4): biochemical pActivity 4.68
- HTR1A (5-hydroxytryptamine receptor 1A): cellular pActivity 5.72
- HTR1B (5-hydroxytryptamine receptor 1B): biochemical pActivity 5.76
- HTR2A (5-hydroxytryptamine receptor 2A): biochemical pActivity 7.43; cellular pActivity 7.65
- HTR2B (5-hydroxytryptamine receptor 2B): biochemical pActivity 7.48; cellular pActivity 7.42
- HTR2C (5-hydroxytryptamine receptor 2C): biochemical pActivity 6.18; cellular pActivity 6.8
- HTR3A (5-hydroxytryptamine receptor 3A): biochemical pActivity 5.78
- HTR6 (5-hydroxytryptamine receptor 6): biochemical pActivity 6.08; cellular pActivity 6.11
- HTR7 (5-hydroxytryptamine receptor 7): biochemical pActivity 6.39
- KCNH2 (potassium voltage-gated channel subfamily H member 2): biochemical pActivity 5.82
- LEF: biochemical pActivity 6.4
- LMNA (lamin A/C): biochemical pActivity 5.5
- MAPK1 (mitogen-activated protein kinase 1): biochemical pActivity 5.4
- NPSR1 (neuropeptide S receptor 1): biochemical pActivity 5.0
- OPRK1 (opioid receptor kappa 1): biochemical pActivity 5.27
- PGD (phosphogluconate dehydrogenase): inhibitor; biochemical pActivity 5.08
- PMP22 (peripheral myelin protein 22): biochemical pActivity 4.12
- TGR: biochemical pActivity 4.28
- TMEM97 (transmembrane protein 97): biochemical pActivity 6.44
- TSHR (thyroid stimulating hormone receptor): biochemical pActivity 5.4

Compound: KETOTIFEN
